Set: polyclonal hypergammaglobulinemia
Species: Homo sapiens
Database: Harmonizome dataset DISEASES Text-mining Gene-Disease Association Evidence Scores
Set type: disease
Association: gene-disease associations from automated text-mining of biomedical literature
Measurement: association by text-mining

Genes (34):
SRP54, CD79A, CRNN, IL6, CD4, USB1, ITGAX, KRT84, CTSE, TNFSF13B, CD5, CD19, GZMM, LYZ, CRP, CD38, FICD, CD2, VIL1, NAAA, ITGAE, F8, TRIM21, CXCL13, F3,
HSPG2, ALPG, ALPP, ALPL, IL6R, CD40LG, APOA2, RARS1, CCL17
